# mitotic sister chromatid segregation (GO:0000070)

Organism: Caenorhabditis elegans
Source: WormEnrichr library GO Biological Process AutoRIF Predicted zscore
Set type: genes predicted for the term from their co-expression with genes already linked to it

Genes (200):
T24D1.2, mcm-3, kle-2, capg-1, F59E12.1, aspm-1, mei-1, Y24F12A.1, nop-1, ari-1.4, dnsn-1, tba-1, zyg-12, lin-35, C49F5.6, smc-4, mtr-4, nasp-2, B0205.9, trcs-2, klp-19, hsr-9, spt-16, him-17, unc-59,
nmy-2, F10E9.3, npp-3, cdc-25.1, meg-4, hcp-6, cdk-1, R09A8.2, lin-65, cyb-1, orc-4, F46B6.5, npp-5, him-1, mcm-7, mrg-1, apc-1, ctf-4, cku-70, npp-19, glh-3, hira-1, npp-21, rsa-2, hrpf-2,
pqn-59, cpb-3, dsb-2, npp-6, Y37E11AL.3, hat-1, rad-51, cdt-2, T19H12.2, T07C4.3, spd-2, mbtr-1, mcm-4, cyk-4, smc-6, ndc-80, skp-1, citk-2, brf-1, ergo-1, rcor-1, C50F2.2, ulp-1, gei-6, ifet-1,
rfc-3, drsh-1, F14D7.2, spd-5, sftb-1, ubr-5, tbp-1, H04D03.2, rae-1, ythc-2, F23D12.2, ints-7, eri-1, C50B6.3, fem-3, athp-2, bub-3, orc-1, swsn-2.2, T07F8.4, wdr-5.3, dut-1, ced-9, dscc-1, set-24,
hel-1, athp-1, fzy-1, capg-2, bath-2, hrpk-2, isw-1, cfp-1, pola-1, ztf-8, bath-42, tbg-1, smgl-2, gon-4, act-2, rif-1.1, ran-1, scc-1, lex-1, sun-1, orc-5, bmk-1, mre-11, F40F8.11, F41G3.6,
hcf-1, rod-1, pri-1, C08F8.3, ani-1, hcp-4, B0205.1, lsd-1, sna-2, rga-3, npp-10, pash-1, C28A5.1, gld-3, hcp-1, tim-1, mcm-6, xpo-1, mlh-1, dsh-2, set-21, D2030.8, cdc-5L, ulp-2, chk-1,
ccep-97, jhdm-1, icp-1, plk-1, mig-5, W03C9.2, cdl-1, mcm-2, wago-1, sup-17, fcd-2, sin-3, lin-53, lag-1, apr-1, pig-1, dna-2, glp-1, emb-5, pold-1, npp-8, mes-4, top-2, wapl-1, wee-1.3,
swsn-7, zen-4, efl-1, Y14H12B.2, lin-54, rpb-3, mcm-10, nefr-1, Y119C1A.1, gsox-1, smc-3, sumv-1, pole-1, pcn-1, mip-2, aptf-3, rnr-1, brc-1, snpc-4, mut-7, npp-15, hcp-2, rmh-1, imb-2, smc-5
